Set: MAPACHS77
Species: Homo sapiens
Database: Harmonizome dataset DepMap CRISPR Gene Dependency
Description: Pancreatic Adenocarcinoma cell line (Cancer Dependency Map)
Link: https://depmap.org/portal/cell_line/ACH-002672
Set type: cell line
Association: gene-cell line associations by sensitivity of cell line to gene knockdown
Measurement: relative cell proliferation

Genes (340):
GALNT11, WNT7B, PORCN, WLS, AGR2, ELMO3, FZD5, PRKCZ, LRP5, PEX26, RBM47, POC1B, NCOR2, GLYR1, DNAL4, PEX2, PEX5, ARID4A, GJB6, PEX19, DVL1, STK16, PEX10, IQCF2, ITIH1,
PLEKHA6, KIFC3, SYTL3, HSD17B4, PGC, ACOX1, SCAF8, PEX12, DDX17, IDH3G, RNH1, MECOM, ABCD1, MAFF, KLK6, VASP, GPC4, C3orf18, AHR, TOB1, GRK2, SRC, CCDC134, TCF7L2, MICALL1,
SLC41A2, SMAP1, BCL2L10, MUSTN1, CGN, GUCA1B, IQCJ, TMEM82, PCDHGA2, BCL9L, ID2, BTBD2, WASF2, NOS1, COL1A1, ANKRD17, NACC1, SACK1H, TH, PEX6, PEX14, PIK3CB, ST6GALNAC6, GDF15, PEX13,
HSP90AA1, TMED7, MESD, TNFRSF25, AGPAT2, B3GALNT2, TMEM52, BCL10, STAB1, DUOXA2, ZFP91, BAZ1A, CTNNA1, LRRC56, POC5, TTLL9, DST, PQBP1, SAMD14, PEX1, PTRH1, ACAA1, GJB2, PSEN1, VPS4B,
TTC7A, WIZ, GRM2, APPL2, KHDRBS1, CARD10, KCND3, RWDD2B, SMAD3, JOSD1, ITPRIP, CTNNB1, KLF2, E2F1, PEX3, ZFP92, ZMPSTE24, MORN1, NCOA6, LHCGR, GRHL2, RIC8A, FOXA2, INMT, WFDC5,
KRT35, PRR15, GATAD2B, MAN2B1, ARNT, WNT9B, COX4I2, DHX29, CEP104, CDK13, TRIM26, SGO2, SPICE1, MTCH2, EPHA4, CAPN11, WFIKKN2, REM1, PDIA3, ZBTB7A, HNF1B, SLC11A2, DMC1, PTCHD4, RPRD2,
STIP1, MED25, TIGIT, CNGB1, OR6C75, TMPRSS4, PRKCSH, APOA5, FBRSL1, RPS6KB2, CYTH4, TRH, POC1A, PEX16, VIPAS39, ZBTB24, JOSD2, L3MBTL2, CYB5R4, ADGRL1, MAP1A, MDH2, RAPGEFL1, XAF1, DOCK5,
NCAN, PSENEN, WBP4, ESRRA, VCPIP1, HCK, SOX9, RPS6KA1, RBM27, MBTD1, ZBTB7B, KIF20B, IVL, ZNF479, ADGRB1, KRT2, ZSCAN10, STH, UBE2Z, FBXL3, IGLON5, XPO4, SEPTIN9, TM2D1, FAM177B,
TM2D2, GSC2, GRB14, HSBP1, SLC30A4, CPA4, GIPC1, AHNAK, SLK, SEMA3G, WFDC9, KLHL35, FADD, TRPV5, FOXK1, RAPGEF1, ZNF488, MYOZ1, PLXNA3, SLURP1, USP38, CACNA1G, GPR62, PRDM16, PSME3,
NRBP2, MAP7D2, PLEKHG3, RTL3, CH25H, LDB3, SC5D, DLG5, NCSTN, TEAD1, EGFR, EFEMP2, SEMA6B, PIGQ, MTX2, RCAN1, ZNF80, AMH, RGN, RABIF, TNKS2, RHPN1, TEDC1, TLK1, PAPLN,
GAL3ST2, P4HA2, OR1L3, PRR22, TMCC1, ARHGAP39, MGAT1, MTPN, PDK2, MROH6, MED16, KCNMB4, FZD7, SOWAHB, SLC5A9, FGFR1OP2, IGSF9B, PTGDR2, ZFX, STT3A, GALR3, TMEM161A, ANAPC13, CCNC, DERL1,
A1BG, SIGLEC5, COMMD5, UBL7, JUP, UAP1, JUNB, CRLF1, CDH1, GPR78, POLE3, DCP2, CEP170B, CALU, EDC4, SNX17, EIF4E2, KRTAP5-5, RESP18, PCNX3, MUC6, ACY1, PRRC2C, PHRF1, CRIP3,
IL2RB, GRID1, FAABTP, CIMIP7, CCP110, RBM12, FIS1, TMCO4, GDF1, EIF4H, NLGN2, KAT14, GASK1A, CHRDL2, ZFAT, CTAG2, PHF23, ABI1, GLI4, ST3GAL1, OR8B4, HTR3D, PMM2, FBXO11, LGALS1,
OSR1, PLXNC1, AZIN2, TBL1XR1, GRINA, GOLM2, KNCN, ZNF622, TOMM6, CRAMP1, TMEM119, CHCHD3, FOXO3B, PHF8, CFAP73
